GO term: protein C-terminal S-isoprenylcysteine carboxyl O-methyltransferase activity
Species: Homo sapiens
Database: Gene Ontology annotations
Description: Catalysis of the reaction: S-adenosyl-L-methionine + protein C-terminal S-farnesyl-L-cysteine = S-adenosyl-L-homocysteine + protein C-terminal S-farnesyl-L-cysteine methyl ester.
Identifier: GO:0004671
Synonyms: protein-S-isoprenylcysteine O-methyltransferase activity
Parent terms: is a protein C-terminal carboxyl O-methyltransferase activity; is a S-adenosylmethionine-dependent methyltransferase activity
Aspect: molecular function
Evidence codes: IBA biological aspect of ancestor; IDA direct assay; IEA electronic annotation; TAS traceable author statement

Genes annotated directly (1):
- ICMT (isoprenylcysteine carboxyl methyltransferase): enables, IDA PMID:10441503; IDA PMID:29051265; TAS PMID:9614111; IEA; 1 more
